Organism: Saccharomyces cerevisiae S288C
Source: Alliance of Genome Resources disease annotations
Evidence codes: IEA electronic annotation

Associated genes (6):
- YHR022C (uncharacterized protein): implicated via orthology, IEA based on Rab38 (Rno)
- BPH1 (Bph1p): implicated via orthology, IEA based on Lyst (Mmu)
- MUP1 (Mup1p): implicated via orthology, IEA based on Slc7a11 (Mmu)
- APL5 (Apl5p): implicated via orthology, IEA based on Ap3d1 (Mmu)
- MUP3 (Mup3p): implicated via orthology, IEA based on Slc7a11 (Mmu)
- APL6 (AP-3 complex subunit beta): implicated via orthology, IEA based on Ap3b1 (Mmu)

Further genes annotated to more specific terms (2):
VPS33 BET4

Disease: platelet storage pool deficiency
Disorder characterized by a decrease or lack of platelet dense bodies in which the releasable pool of adenine nucleotides and 5HT are normally stored.
Identifier: DOID:2223
Synonyms: Acquired Storage Pool Disease; dense body defect; Familial Platelet Storage Pool Disease; platelet dense granule deficiency; Platelet granule deficiency disorder; platelet storage pool defect
Parent terms: is a blood platelet disease
Child terms with annotated genes: Hermansky-Pudlak syndrome (7)
